Organism: Homo sapiens
Source: Enrichr library Rare Diseases AutoRIF Gene Lists
Set type: genes associated with a disease
Resource: https://amp.pharm.mssm.edu/geneshot/

Genes (103):
EVC, BBS1, CEP131, BBS9, IQCB1, TTC21B, ARL13B, IGF1, TTC8, POLE, BDNF, LEP, ALMS1, WDR19, RET, CEP164, GLI1, ERG, DCC, SIM1, GCK, BBS2, PKD2, PDE6D, CFAP418,
MCHR1, MKKS, PROM1, ANKRD26, DISC1, STS, RPGR, ARL3, NPY, TRPV4, IFT74, OFD1, MTOR, IFT140, AHI1, USH2A, NPHP1, PCM1, BBS4, COIL, ARL6, MEN1, BBS5, BBS10, POMC,
CC2D2A, LZTFL1, PKD1, SDCCAG8, LEPR, STOML3, IFT27, PKHD1, STAT3, NRL, HDAC6, SSTR3, IFT172, MC4R, OSM, BBS7, RPGRIP1L, KIF3A, IFT88, RAB8A, RPGRIP1, SHH, CEP290, IFT57, INPP5E,
SMO, NPHP3, CCDC28B, BBIP1, IFT22, HP, WDPCP, AQP2, MKS1, ABCA4, NPHP4, TRIM32, RPE, BBS12, MIP, VPS13B, KIFC3, USH1C, TUB, TCTN1, NODAL, TMEM67, PYGM, MOK, RP1,
APC, TRPV1, CRB1

Gene list: Bardet-Biedl syndrome
